# 248 min post first-cleavage Ce

Organism: Caenorhabditis elegans
Source: WormBase development annotations

The time period encompassing the 248th minute post first cleavage at 20 Centigrade with respect to Sulston's lineage tree.

Genes expressed at this stage: WBPaper00040986 (85):
- mir-57 (ncRNA)
- nhr-69 (Nuclear hormone receptor family member nhr-69)
- tbx-9 (T-box transcription factor tbx-9)
- vab-7 (Homeobox protein vab-7)
- nhr-68 (NR LBD domain-containing protein;Nuclear hormone receptor family member nhr-68)
- rad-54.L2 (Helicase ARIP4;Helicase ATP-binding domain-containing protein)
- madf-10 (MADF domain-containing protein)
- pax-3 (Paired box protein 3 homolog)
- eef-1A.1 (Elongation factor 1-alpha)
- nhr-49 (NR LBD domain-containing protein;Nuclear hormone receptor family member nhr-49)
- F21D5.9 (C2H2-type domain-containing protein)
- B0310.2 (C2H2-type domain-containing protein;Putative zinc finger protein B0310.2)
- hlh-1 (Myoblast determination protein 1 homolog)
- eor-1 (C2H2-type domain-containing protein;Zinc finger protein)
- hnd-1 (Hand transcription factor 1)
- mnm-2 (Zinc finger protein mnm-2)
- mep-1 (MOG interacting and ectopic P-granules protein 1)
- glp-1 (glp-1/Notch intracellular domain)
- dpl-1 (Transcription factor dpl-1)
- egl-5 (Homeobox protein egl-5)
- ges-1 (Gut esterase 1)
- F16B12.6 (DUF7747 domain-containing protein)
- rbm-26 (C3H1-type domain-containing protein;RRM domain-containing protein)
- dsl-1 (Delta-like protein dsl-1)
- ceh-36 (Homeobox protein ceh-36)
- ceh-41 (Homeobox domain-containing protein)
- nhr-79 (Nuclear hormone receptor family member nhr-79;Nuclear receptor domain-containing protein)
- alr-1 (Homeobox ARX homolog alr-1)
- tlp-1 (Zinc finger protein tlp-1)
- ama-1 (DNA-directed RNA polymerase II subunit RPB1)
- lin-32 (Protein lin-32)
- ceh-21 (Homeobox protein ceh-21)
- tbx-35 (T-box transcription factor tbx-35)
- ceh-6 (Homeobox protein ceh-6)
- pal-1 (Homeobox protein pal-1)
- lin-39 (Homeobox protein lin-39)
- saeg-2 (Suppressor of activated egl-4 protein 2)
- fkh-4 (Forkhead box protein fkh-4)
- tbx-11 (Putative T-box protein 11)
- sup-37 (C2H2-type domain-containing protein)
- unc-130 (Forkhead box protein unc-130)
- ceh-16 (Homeobox protein engrailed-like ceh-16)
- T22C8.3 (C2H2-type domain-containing protein)
- sdz-38 (C2H2-type domain-containing protein)
- die-1 (C2H2-type domain-containing protein)
- hlh-26 (Helix-loop-helix protein 26)
- tps-2 (Alpha,alpha-trehalose-phosphate synthase;Trehalose-6-phosphate phosphatase C-terminal domain-containing protein)
- cep-1 (Transcription factor cep-1)
- dpy-31 (Zinc metalloproteinase dpy-31)
- nfyb-1 (Nuclear transcription factor Y subunit nfyb-1)
- nhr-67 (Nuclear hormone receptor family member nhr-67)
- elt-1 (GATA-type domain-containing protein;Transcription factor elt-1)
- pros-1 (Homeobox protein prospero homolog 1)
- myrf-2 (Myelin regulatory factor homolog 2, N-terminal)
- pha-4 (Defective pharyngeal development protein 4)
- lin-26 (Transcription factor lin-26)
- hlh-3 (Helix-loop-helix protein 3)
- moe-3 (CCCH-type zinc finger protein moe-3)
- hlh-16 (BHLH domain-containing protein)
- lsy-27 (Zinc finger protein lsy-27)
- ceh-32 (Homeobox protein ceh-32)
- nhr-171 (Nuclear receptor domain-containing protein)
- sdz-28 (BTB domain-containing protein)
- sma-9 (Transcription factor sma-9)
- swsn-7 (ARID domain-containing protein;SWI/SNF chromatin remodeling complex subunit swsn-7)
- lin-11 (Protein lin-11)
- cdc-5L (Cell division cycle 5-like protein)
- elt-6 (Transcription factor elt-6)
- nhr-23 (Nuclear hormone receptor family member nhr-23)
- mab-5 (Homeobox protein mab-5)
- nhr-25 (Nuclear hormone receptor family member nhr-25)
- gadr-1 (pseudo)
- egl-27 (Egg-laying defective protein 27;GATA-type domain-containing protein)
- zip-8 (bZIP transcription factor 8)
- tbx-8 (T-box transcription factor tbx-8)
- pgp-3 (Multidrug resistance protein pgp-3)
- dhhc-10 (Palmitoyltransferase)
- ceh-43 (Homeobox domain-containing protein;Homeobox protein ceh-43)
- nhr-2 (Nuclear hormone receptor family member nhr-2)
- cnd-1 (Neurogenic differentiation factor 1)
- R144.3 (C2H2-type domain-containing protein)
- pbrm-1 (Bromo domain-containing protein;HMG box domain-containing protein)
- C25D7.10 (TPT domain-containing protein)
- C50F7.5 (Basic proline-rich protein)
- attf-4 (AT hook-containing protein attf-4)

Identifier: WBls:0000359
Parent terms: is a occurrent; is a C. elegans life stage occurring during gastrulation; part of gastrulating embryo Ce
